Protein Metabolic Process (GO:0019538)
Homo sapiens, Enrichr library GO Biological Process 2026

Set type: genes annotated to a Gene Ontology biological process
Resource: http://www.geneontology.org/

Genes (669):
AASDHPPT, ABCF1, ABL1, ABL2, ACAN, ACE, ACHE, ACOT2, ADAM11, ADAM12, ADAM15, ADAM17, ADAM18, ADAM2, ADAM20, ADAM21, ADAM22, ADAM23, ADAM28, ADAM29, ADAM30, ADAM32, ADAM33, ADAM7, ADAM8,
ADAMDEC1, ADAMTS1, ADAMTS10, ADAMTS12, ADAMTS13, ADAMTS14, ADAMTS15, ADAMTS16, ADAMTS17, ADAMTS18, ADAMTS19, ADAMTS2, ADAMTS20, ADAMTS3, ADAMTS4, ADAMTS5, ADAMTS6, ADAMTS7, ADAMTS8, ADAMTS9, ADPRH, AFG3L2, AGO2, AHSP, AIP,
AKT2, AMBP, APEH, APH1A, APH1B, APOE, APP, ARAF, ASMT, ATG4A, ATG4B, ATG4C, ATG4D, AZU1, B2M, B4GALT7, BACE1, BACE2, BAG2, BAP1, BLMH, BMP1, BOLA3, C1S, C2,
C3, CALR, CAMP, CAPN1, CAPN10, CAPN11, CAPN12, CAPN13, CAPN14, CAPN15, CAPN2, CAPN3, CAPN5, CAPN6, CAPN7, CAPN8, CAPN9, CAPNS1, CASP1, CASP10, CASP3, CASP4, CASP5, CASP6, CASP7,
CASP8, CASP9, CCS, CD36, CDC34, CDC37, CDKL3, CDKN2A, CDSN, CELA1, CELA2A, CELA2B, CELA3A, CELA3B, CFB, CFD, CFH, CFI, CHCHD4, CHEK2, CHRM3, CIAO1, CIAO2A, CIAO2B, CISD1,
CISD3, CLN5, CLN6, CLN8, CLPP, CLPX, CMA1, CNDP1, CNDP2, COLEC10, COLEC11, COPS5, COX19, CPA1, CPA2, CPA3, CPA4, CPA5, CPA6, CPB1, CPB2, CPE, CPNE1, CPO, CPQ,
CPZ, CSNK1G3, CTRB1, CTRB2, CTRC, CTRL, CTSA, CTSB, CTSC, CTSD, CTSE, CTSF, CTSG, CTSH, CTSK, CTSL, CTSO, CTSS, CTSV, CTSW, CTSZ, CUL7, CYP2S1, CYP2U1, CYP2W1,
CYP3A43, CYP4F11, DARS1, DENND3, DHPS, DNAJB11, DPP3, DPP4, DPP7, DPP8, DPP9, DUOXA2, DUSP12, EEF1A1, EEF1A2, EIF4EBP2, EIF4G1, ELANE, EMD, ENDOU, ERAP1, ERAP2, ERMP1, ERN1, ERP44,
F10, F11, F12, F2, F3, F5, F7, F8, F9, FAM111A, FAP, FARSB, FAU, FBXL2, FBXL6, FBXO2, FBXO22, FBXO3, FBXO6, FBXW2, FCN1, FCN2, FCN3, FDXR, FKBP1A,
FKBP1B, FOLH1, FTMT, FURIN, FUS, FXN, GAL3ST4, GALNT11, GALNT2, GDPD2, GGCX, GGT1, GGT5, GLRX5, GSN, GSPT1, GSPT2, GZMA, GZMB, GZMH, GZMK, GZMM, HABP2, HARS1, HARS2,
HBS1L, HGF, HGFAC, HHAT, HM13, HPN, HSP90AA1, HSPD1, HTRA1, HTRA2, HTRA3, HTRA4, IAPP, IBA57, IDE, IGF2BP3, IKBKB, ISCA1, ISCA2, KLK10, KLK11, KLK12, KLK13, KLK14, KLK15,
KLK3, KLK4, KLK5, KLK6, KLK7, KLK8, KLK9, KLKB1, LACTB, LAMP2, LAP3, LCMT1, LCN1, LDLRAP1, LGMN, LIPT1, LMF1, LMF2, LNPEP, LONP1, LOX, LOXL2, LRP8, LRSAM1, LTO1,
LVRN, MAGEA2, MAGEC2, MALT1, MANBA, MAPT, MASP1, MASP2, MBL2, MBTPS1, MBTPS2, MCRS1, MDM2, MECOM, METAP1, MME, MMEL1, MMP1, MMP10, MMP11, MMP12, MMP13, MMP14, MMP15, MMP16,
MMP17, MMP19, MMP2, MMP20, MMP24, MMP25, MMP26, MMP3, MMP7, MMP8, MMP9, MMS19, MRPL10, MRPL11, MRPL12, MRPL13, MRPL18, MRPL22, MRPL23, MRPL24, MRPL27, MRPL28, MRPL3, MRPL32, MRPL34,
MRPL35, MRPL36, MRPL37, MRPL41, MRPL42, MRPL43, MRPL51, MRPL52, MRPL55, MRPL9, MRPS11, MRPS12, MRPS14, MRPS15, MRPS16, MRPS17, MRPS18A, MRPS18B, MRPS18C, MRPS21, MRPS33, MRPS5, MRPS6, MRPS7, MRRF,
MSRA, MSRB1, MSRB2, MSRB3, MTTP, NAA10, NAA15, NAA16, NAALAD2, NACA, NAGPA, NAPSA, NAT8, NCSTN, NECAB3, NEDD8, NFU1, NLRP3, NPC1L1, NPEPL1, NPEPPS, NRDC, NRIP2, NRIP3, NSG1,
NTAQ1, NUMBL, NUP153, OGA, OLR1, PABPC4, PADI4, PAM, PAPPA, PAPPA2, PARK7, PARL, PARP1, PARP4, PCMT1, PCOLCE, PCSK1, PCSK2, PCSK6, PEPD, PGA3, PGA4, PGA5, PGC, PGPEP1,
PHEX, PHKA2, PIP, PITRM1, PLAT, PLAU, PLG, PM20D2, PPP4R2, PPT1, PRDM16, PREP, PRKDC, PRKN, PROC, PROZ, PRPH2, PRRG1, PRRG2, PRRG3, PRRG4, PRSS1, PRSS16, PRSS2, PRSS21,
PRSS22, PRSS3, PRSS33, PRSS37, PRSS38, PRSS48, PRSS50, PRSS54, PRSS56, PRSS57, PRSS58, PRTN3, PSEN1, PSEN2, PSENEN, PSMA6, PSMB1, PSMB11, PSMB5, PSMC4, QPCT, RAB12, RABGGTA, RABGGTB, RARS1,
REN, RIPK1, RIPK3, RNF123, RNF5, RNPEP, RNPEPL1, RPL10, RPL10A, RPL10L, RPL11, RPL12, RPL13, RPL13A, RPL14, RPL15, RPL17, RPL18, RPL18A, RPL19, RPL21, RPL22, RPL23, RPL23A, RPL24,
RPL26, RPL27, RPL27A, RPL28, RPL29, RPL3, RPL30, RPL31, RPL32, RPL34, RPL35, RPL35A, RPL36, RPL36A, RPL37, RPL37A, RPL38, RPL39, RPL3L, RPL4, RPL41, RPL5, RPL6, RPL7, RPL7A,
RPL8, RPL9, RPLP0, RPLP1, RPLP2, RPN2, RPS10, RPS11, RPS12, RPS13, RPS14, RPS15, RPS15A, RPS16, RPS17, RPS18, RPS19, RPS2, RPS20, RPS21, RPS23, RPS24, RPS25, RPS26, RPS27,
RPS27A, RPS27L, RPS28, RPS29, RPS3A, RPS4X, RPS4Y1, RPS4Y2, RPS5, RPS6, RPS6KB2, RPS7, RPS8, RPSA, RRBP1, RSPRY1, SARS1, SEC11A, SEC11C, SEPHS1, SERF1A, SERP1, SHH, SIAH1, SIAH2,
SLC35A1, SLC6A7, SNCA, SPCS1, SPCS2, SPCS3, SPG7, SPRTN, SQSTM1, SRBD1, ST14, ST3GAL1, ST6GALNAC3, ST6GALNAC6, ST8SIA2, ST8SIA3, ST8SIA4, ST8SIA6, STK38, SVBP, TARDBP, TASP1, TBL1X, TESC, TGM1,
TGM3, TGM5, THBD, TINAGL1, TMCC2, TMEM260, TMPRSS11D, TMPRSS11E, TMPRSS2, TMPRSS3, TMPRSS4, TMPRSS5, TMPRSS7, TNIP1, TPP1, TPP2, TPSAB1, TPSB2, TPSD1, TPSG1, TRABD2A, TRABD2B, TRHDE, TRIM24, TSPAN14,
TSPAN15, TSPAN33, TSPAN5, TYSND1, UBA3, UBA52, UBAC1, UBD, UBE2D2, UBE2D3, UBE2I, UBE2L3, UBE2L6, UBE2M, UBE2S, UBE3A, UBL4A, UBL5, UCHL1, UCHL3, UFSP1, UFSP2, USE1, USP25, USP6,
USP9X, UTP25, VASH1, VASH2, VHL, WARS1, WFDC2, XPNPEP1, XPNPEP3, YAE1, YARS2, YES1, ZDHHC20, ZMPSTE24, ZNG1A, ZNG1B, ZNG1C, ZNG1E, ZNG1F
